Set: TG(16:0/18:4(6Z,9Z,12Z,15Z)/20:4(8Z,11Z,14Z,17Z))
Species: Homo sapiens
Database: Harmonizome dataset HMDB Metabolites of Enzymes
Link: http://www.hmdb.ca/metabolites/HMDB44524
Set type: metabolite
Association: protein-metabolite associations by manual literature curation
Measurement: association by literature curation

Genes (34):
- APOA1 (apolipoprotein A1)
- APOA4 (apolipoprotein A4)
- APOA5 (apolipoprotein A5)
- APOB (apolipoprotein B)
- APOC3 (apolipoprotein C3)
- APOE (apolipoprotein E)
- CD36 (CD36 molecule (CD36 blood group))
- CEL (carboxyl ester lipase)
- CES1 (carboxylesterase 1)
- CETP (cholesteryl ester transfer protein)
- CPT1A (carnitine palmitoyltransferase 1A)
- CPT1B (carnitine palmitoyltransferase 1B)
- CPT2 (carnitine palmitoyltransferase 2)
- DGAT1 (diacylglycerol O-acyltransferase 1)
- DGAT2 (diacylglycerol O-acyltransferase 2)
- LIPA (lipase A, lysosomal acid type)
- LIPC (lipase C, hepatic type)
- LIPE (lipase E, hormone sensitive type)
- LIPF (lipase F, gastric type)
- LIPG (lipase G, endothelial type)
- LPL (lipoprotein lipase)
- MGLL (monoglyceride lipase)
- MOGAT1 (monoacylglycerol O-acyltransferase 1)
- MOGAT2 (monoacylglycerol O-acyltransferase 2)
- MOGAT3 (monoacylglycerol O-acyltransferase 3)
- MTTP (microsomal triglyceride transfer protein)
- P4HB (prolyl 4-hydroxylase subunit beta)
- PLB1 (phospholipase B1)
- PNLIP (pancreatic lipase)
- PNLIPRP1 (pancreatic lipase related protein 1)
- PNLIPRP2 (pancreatic lipase related protein 2 (gene/pseudogene))
- PNPLA3 (patatin like domain 3, 1-acylglycerol-3-phosphate O-acyltransferase)
- PNPLA4 (patatin like domain 4, phospholipase and triacylglycerol lipase)
- SLC27A1 (solute carrier family 27 member 1)
